ventral spinal cord development (GO:0021517)
Mus musculus, miEAA, GO Annotations indirect mature

microRNAs (29):
mmu-miR-128-3p, mmu-miR-129-5p, mmu-miR-140-5p, mmu-miR-149-5p, mmu-miR-17-5p, mmu-miR-181a-5p, mmu-miR-1897-5p, mmu-miR-200c-3p, mmu-miR-223-3p, mmu-miR-26a-5p, mmu-miR-291a-3p, mmu-miR-294-5p, mmu-miR-295-5p, mmu-miR-297a-5p, mmu-miR-3067-5p, mmu-miR-30e-5p, mmu-miR-335-3p, mmu-miR-342-3p, mmu-miR-34a-5p, mmu-miR-34b-5p, mmu-miR-365-3p, mmu-miR-377-3p, mmu-miR-425-5p, mmu-miR-5101, mmu-miR-590-3p,
mmu-miR-692, mmu-miR-758-3p, mmu-miR-7a-5p, mmu-miR-876-3p
